oxidoreductase activity, acting on diphenols and related substances as donors, oxygen as acceptor
Escherichia coli K-12, Gene Ontology annotations

Catalysis of an oxidation-reduction (redox) reaction in which a diphenol, or related compound, acts as a hydrogen or electron donor and reduces oxygen.

Identifier: GO:0016682
Parent terms: is a oxidoreductase activity, acting on diphenols and related substances as donors
Aspect: molecular function
Evidence codes: IBA biological aspect of ancestor; IDA direct assay; IEA electronic annotation

Genes annotated directly (8):
- appB (cytochrome bd-II subunit 2): enables, IDA PMID:8626304; IBA
- appC (cytochrome bd-II subunit 1): enables, IDA PMID:8626304; IBA
- cydB (cytochrome bd-I subunit 2): enables, IDA PMID:6321507; IBA
- cydA (cytochrome bd-I subunit 1): enables, IBA
- yfiH (purine nucleoside phosphorylase YfiH): enables, IDA PMID:16740638; IBA
- cueO (multicopper oxidase CueO): enables, IDA PMID:20088522
- cyoB (cytochrome bo3 subunit 1): enables, IEA
- cyoA (cytochrome bo3 subunit 2): enables, IEA

Complexes and other annotated entities (1):
- Cytochrome bd-I ubiquinol oxidase complex: enables, IDA PMID:23749980
